# acid phosphatase activity

Organism: Danio rerio
Source: Gene Ontology annotations
Aspect: molecular function
Evidence codes: IBA biological aspect of ancestor; IEA electronic annotation

Catalysis of the reaction: an orthophosphoric monoester + H2O = an alcohol + phosphate, with an acid pH optimum.

Genes annotated directly (2):
- acp1 (acid phosphatase 1): enables, IEA
- mdp1 (magnesium dependent phosphatase 1): enables, IBA

Identifier: GO:0003993
Parent terms: is a phosphatase activity
